SCF-dependent proteasomal ubiquitin-dependent protein catabolic process
Danio rerio, Gene Ontology annotations

The chemical reactions and pathways resulting in the breakdown of a protein or peptide by hydrolysis of its peptide bonds, initiated by the covalent attachment of ubiquitin, with ubiquitin-protein ligation catalyzed by an SCF (Skp1/Cul1/F-box protein) complex, and mediated by the proteasome.

Identifier: GO:0031146
Synonyms: SCF-dependent proteasomal ubiquitin-dependent protein breakdown; SCF-dependent proteasomal ubiquitin-dependent protein catabolism; SCF-dependent proteasomal ubiquitin-dependent protein degradation
Parent terms: is a proteasome-mediated ubiquitin-dependent protein catabolic process
Aspect: biological process
Evidence codes: IBA biological aspect of ancestor; IEA electronic annotation; ISS sequence or structural similarity

Genes annotated directly (9):
- ccnf (cyclin F): involved in, ISS
- fbxl15 (F-box and leucine rich repeat protein 15): involved in, ISS; IBA
- fbxl18 (F-box and leucine rich repeat protein 18): involved in, IEA
- fbxl5 (F-box and leucine rich repeat protein 5): involved in, ISS; IBA
- fbxo38 (F-box protein 38): involved in, IEA; IBA
- fbxo4 (F-box protein 4): involved in, IEA; IBA
- fbxo48 (F-box protein 48): involved in, IBA; IEA
- fbxo9 (F-box protein 9): involved in, ISS; IBA
- fbxw7 (F-box and WD repeat domain containing 7): involved in, IEA

Genes annotated directly: involved in, IBA (14):
fbxl7, dmac2, cul5a, fbxl8, fbxw11b, fbxl3l, nccrp1, amn1, fbxo22, si:dkey-192l18.9, cul2, fbxl20, fbxl16, fbxo44.1
